Organism: Homo sapiens
Source: Enrichr library Rare Diseases AutoRIF Gene Lists
Set type: genes associated with a disease
Resource: https://amp.pharm.mssm.edu/geneshot/

Genes (101):
- ABL1 (ABL proto-oncogene 1, non-receptor tyrosine kinase)
- ALK (ALK receptor tyrosine kinase)
- ANG (angiogenin)
- APC (APC regulator of Wnt signaling pathway)
- ARC (activity regulated cytoskeleton associated protein)
- ASXL1 (ASXL transcriptional regulator 1)
- ATM (ATM serine/threonine kinase)
- BAX (BCL2 associated X, apoptosis regulator)
- BCL2 (BCL2 apoptosis regulator)
- BCOR (BCL6 corepressor)
- BCR (BCR activator of RhoGEF and GTPase)
- BMP2 (bone morphogenetic protein 2)
- BMP4 (bone morphogenetic protein 4)
- BPI (bactericidal permeability increasing protein)
- BRAF (B-Raf proto-oncogene, serine/threonine kinase)
- BRCA1 (BRCA1 DNA repair associated)
- C2 (complement C2)
- CALR (calreticulin)
- CASP3 (caspase 3)
- CCK (cholecystokinin)
- CCL2 (C-C motif chemokine ligand 2)
- CD14 (CD14 molecule)
- CD19 (CD19 molecule)
- CD28 (CD28 molecule)
- CD33 (CD33 molecule)
- CD34 (CD34 molecule)
- CD38 (CD38 molecule)
- CD4 (CD4 molecule)
- CD44 (CD44 molecule (IN blood group))
- CD5 (CD5 molecule)
- CD68 (CD68 molecule)
- CD86 (CD86 molecule)
- CD99 (CD99 molecule (Xg blood group))
- CDK4 (cyclin dependent kinase 4)
- CDKN2A (cyclin dependent kinase inhibitor 2A)
- CIC (capicua transcriptional repressor)
- CRP (C-reactive protein)
- CXCL12 (C-X-C motif chemokine ligand 12)
- CXCR4 (C-X-C motif chemokine receptor 4)
- CYP19A1 (cytochrome P450 family 19 subfamily A member 1)
- DKK1 (dickkopf Wnt signaling pathway inhibitor 1)
- DNMT3A (DNA methyltransferase 3 alpha)
- EFS (embryonal Fyn-associated substrate)
- EGF (epidermal growth factor)
- EGFR (epidermal growth factor receptor)
- ERBB2 (erb-b2 receptor tyrosine kinase 2)
- EWSR1 (EWS RNA binding protein 1)
- EZH2 (enhancer of zeste 2 polycomb repressive complex 2 subunit)
- FLI1 (Fli-1 proto-oncogene, ETS transcription factor)
- FLT3 (fms related receptor tyrosine kinase 3)
- FOS (Fos proto-oncogene, AP-1 transcription factor subunit)
- FOXP3 (forkhead box P3)
- GALE (UDP-galactose-4-epimerase)
- GAN (gigaxonin)
- HP (haptoglobin)
- IDH1 (isocitrate dehydrogenase (NADP(+)) 1)
- IDH2 (isocitrate dehydrogenase (NADP(+)) 2)
- IL10 (interleukin 10)
- IL6 (interleukin 6)
- JAK1 (Janus kinase 1)
- JAK2 (Janus kinase 2)
- KIT (KIT proto-oncogene, receptor tyrosine kinase)
- KRAS (KRas proto-oncogene, GTPase)
- KY (kyphoscoliosis peptidase)
- MMP9 (matrix metallopeptidase 9)
- MPL (MPL proto-oncogene, thrombopoietin receptor)
- MSC (musculin)
- MTOR (mechanistic target of rapamycin kinase)
- MYC (MYC proto-oncogene, bHLH transcription factor)
- MYD88 (MYD88 innate immune signal transduction adaptor)
- NFATC1 (nuclear factor of activated T cells 1)
- NODAL (nodal growth differentiation factor)
- NPM1 (nucleophosmin 1)
- NPS (neuropeptide S)
- NRAS (NRAS proto-oncogene, GTPase)
- NRM (nurim)
- NSF (N-ethylmaleimide sensitive factor, vesicle fusing ATPase)
- PDGFRA (platelet derived growth factor receptor alpha)
- POLE (DNA polymerase epsilon, catalytic subunit)
- PTEN (phosphatase and tensin homolog)
- PTH (parathyroid hormone)
- REN (renin)
- RHO (rhodopsin)
- RUNX1 (RUNX family transcription factor 1)
- RUNX2 (RUNX family transcription factor 2)
- SCT (secretin)
- SMAD1 (SMAD family member 1)
- SMAD2 (SMAD family member 2)
- SOX2 (SRY-box transcription factor 2)
- SRC (SRC proto-oncogene, non-receptor tyrosine kinase)
- STAR (steroidogenic acute regulatory protein)
- STAT3 (signal transducer and activator of transcription 3)
- STS (steroid sulfatase)
- TET2 (tet methylcytosine dioxygenase 2)
- TF (transferrin)
- TG (thyroglobulin)
- TGFB1 (transforming growth factor beta 1)
- TLE5 (TLE family member 5, transcriptional modulator)
- TLR4 (toll like receptor 4)
- TNF (tumor necrosis factor)
- TP53 (tumor protein p53)

Gene list: Bone cancer
